# PIM2 (Pim-2 proto-oncogene, serine/threonine kinase)

Organism: Homo sapiens
Source: KEA3, PhosD.All library
Content: substrates predicted by PhosD

Predicted substrates (229):
ABI1, ABL1, ABL2, AKT1, AKT3, ALK, AP2A1, AP2B1, ARAF, ARHGAP32, ARHGAP9, ASAP1, ASAP2, ATF2, AURKB, BCAR1, BIN1, BLK, BMX, BRAF, BRSK1, BUB1, CAMK2B, CAMKK2, CAND1,
CASS4, CASZ1, CBL, CBLB, CBLC, CDK2, CDK4, CDK6, CHEK1, CHEK2, CHUK, CLK4, CRK, CRKL, CSE1L, CSF1R, CSNK2A1, CTNNB1, DAPK1, DCLK2, DOCK1, DOCK3, DYRK1A, DYRK1B, DYRK3,
EFS, EGFR, EIF4G3, EIF5, ELAVL1, EPHA1, EPHA2, EPHA3, EPHA5, EPHA8, EPHB2, EPHB3, EPHB4, ERBB2, ERBB3, ERBB4, EWSR1, FER, FGFR1, FGFR2, FGFR3, FGFR4, FLT1, FLT4, FYN,
GRAP2, GRB2, GRB7, GSK3A, GSK3B, HIPK1, HIPK3, HMBOX1, HNRNPH3, HNRNPR, HOXA1, HOXA9, HOXB9, HSPBP1, HTT, IGF1R, IKBKB, IKBKE, INPPL1, INSR, JAK2, JAK3, KDR, KIT, LASP1,
LATS1, LMO7, LTK, MAP2K1, MAP2K2, MAP3K11, MAP3K2, MAP3K3, MAP4K1, MAP4K2, MAP4K5, MAPK1, MAPK12, MAPK13, MAPK3, MAPK4, MAPK7, MAPK8, MAPKAPK2, MAPKAPK3, MAPKAPK5, MARK2, MERTK, MET, MICAL1,
MST1R, NCK1, NCKIPSD, NEBL, NEDD9, NEK1, NEK6, NKX2-1, NLK, NTRK1, NTRK2, NTRK3, OTX1, PAK2, PAK5, PAK6, PAX7, PAX8, PDGFRA, PDGFRB, PDLIM4, PDPK1, PEAK1, PIK3C2B, PIK3CA,
PIK3CB, PIK3CD, PIK3R1, PIK3R2, PIK3R3, PKM, PRICKLE3, PRKAA2, PRKCA, PRKCE, PRKCQ, PRKD1, PRKD3, PRKG2, PTK2, PTK2B, PTPN11, PXN, R3HDM2, RAF1, RAG1, RBFOX1, RBFOX2, RBPMS, RET,
RHOXF2, RIN3, ROS1, RPS6KA1, RPS6KA2, RPS6KA3, RPS6KA5, SH3KBP1, SHANK1, SHANK2, SHANK3, SHB, SHC1, SOCS1, SORBS2, SP1, SPEN, SRC, SRPK2, STAT5A, STAT5B, STK25, STK33, STK4, SUZ12,
SYK, TAOK2, TARDBP, TBK1, TEK, TERF1, TERF2IP, TES, TNK2, TP53BP2, TRIP6, TSSK2, TTN, TYRO3, UBASH3A, UBASH3B, VAV1, VAV3, WEE1, WNK1, XPO1, ZAP70, ZHX1, ZHX2, ZHX3,
ZNF33B, ZNF384, ZNF581, ZYX
